# syndromic microphthalmia 14

Organism: Xenopus tropicalis
Source: Alliance of Genome Resources disease annotations
Evidence codes: IEA electronic annotation

A syndromic microphthalmia characterized by microphthalmia with coloboma or clinical anophthalmia, with or without rhizomelic skeletal dysplasia that has material basis in heterozygous or homozygous mutation in the MAB21L2 gene on chromosome 4q31.3.

Associated genes (1):
- mab21l2 (mab-21-like 2): implicated via orthology, IEA based on MAB21L2 (Hsa)

Identifier: DOID:0111802
Synonyms: colobomatous microphthalmia-rhizomelic dysplasia syndrome; MAB21L2-RELATED CONDITION; MCOPS14; MCSKS; MICROPHTHALMIA/COLOBOMA AND SKELETAL DYSPLASIA SYNDROME; microphthalmia and/or coloboma with or without rhizomelic skeletal dysplasia
Parent terms: is a autosomal genetic disease; is a syndromic microphthalmia; is a coloboma
